Organism: Macaca mulatta
Source: Gene Ontology annotations
Aspect: biological process
Evidence codes: IEA electronic annotation

Genes annotated directly (3):
- LRRK2 (leucine rich repeat kinase 2): involved in, IEA
- RTN4 (reticulon 4): involved in, IEA
- SHOX2 (SHOX homeobox 2): involved in, IEA

Further genes annotated to more specific terms (1):
MAP3K13

GO term: regulation of branching morphogenesis of a nerve
Any process that modulates the frequency, rate or extent of branching morphogenesis of a nerve.
Identifier: GO:2000172
Parent terms: is a regulation of morphogenesis of a branching structure
Regulates: regulates branching morphogenesis of a nerve
Child terms with annotated genes: positive regulation of branching morphogenesis of a nerve (1)
